Organism: Homo sapiens
Source: DSigDB
Evidence: approved drug, PubChem bioassay activity

Targets (35):
- ITGB3 (integrin subunit beta 3): IC50 0.034 uM
- MC5R (melanocortin 5 receptor): IC50 17.133 uM
- TUBB6 (tubulin beta 6 class V)
- TUBA1B (tubulin alpha 1b)
- TUBB8 (tubulin beta 8 class VIII)
- ERBB2 (erb-b2 receptor tyrosine kinase 2): IC50 11.108 uM
- TP53 (tumor protein p53): Ratio Potency (uM) 0.0090838 uM
- NR1I2 (nuclear receptor subfamily 1 group I member 2): Potency 1.5849 uM
- OPRD1 (opioid receptor delta 1): IC50 4.202 uM
- ABCB1 (ATP binding cassette subfamily B member 1): Km 0.7 uM; IC50 2.596 uM
- GMNN (geminin DNA replication inhibitor): Potency 2.5929 uM
- PRNP (prion protein (Kanno blood group))
- TDP1 (tyrosyl-DNA phosphodiesterase 1): Potency 0.0075 uM; Potency 0.0084 uM; Potency 0.0184 uM; Potency 0.0517 uM
- TUBA3E (tubulin alpha 3e)
- TUBA1C (tubulin alpha 1c)
- TUBB4B (tubulin beta 4B class IVb)
- TUBA3C (tubulin alpha 3c)
- TUBB1 (tubulin beta 1 class VI)
- AR (androgen receptor): Potency 0.0169 uM; Ratio Potency (uM) 0.02485 uM; Potency 0.0501 uM
- TACR2 (tachykinin receptor 2): IC50 6.125 uM
- FYN (FYN proto-oncogene, Src family tyrosine kinase): IC50 23.906 uM
- TUBB4A (tubulin beta 4A class IVa)
- TUBB2B (tubulin beta 2B class IIb)
- MDM4 (MDM4 regulator of p53)
- ITGAV (integrin subunit alpha V): IC50 0.034 uM
- BARD1 (BRCA1 associated RING domain 1)
- BRCA1 (BRCA1 DNA repair associated)
- TUBB3 (tubulin beta 3 class III): IC50 0.0077 uM; IC50 0.0092 uM
- MDM2 (MDM2 proto-oncogene)
- TUBA1A (tubulin alpha 1a)
- TUBB (tubulin beta class I)
- TUBA4A (tubulin alpha 4a)
- CCKAR (cholecystokinin A receptor): IC50 11.38 uM
- TUBB2A (tubulin beta 2A class IIa)
- STK33 (serine/threonine kinase 33)

Compound: paclitaxel
